# intrinsic apoptotic signaling pathway in response to hydrogen peroxide

Organism: Gallus gallus
Source: Gene Ontology annotations
Aspect: biological process
Evidence codes: IEA electronic annotation

The series of molecular signals in which an intracellular signal is conveyed to trigger the apoptotic death of a cell. The pathway is induced in response to hydrogen peroxide (H2O2).

Genes annotated directly (2):
- PDCD10 (programmed cell death 10): involved in, IEA
- STK25 (serine/threonine kinase 25): involved in, IEA

Identifier: GO:0036481
Synonyms: hydrogen peroxide-induced intrinsic apoptotic signaling pathway; intrinsic apoptotic signaling pathway in response to H2O2
Parent terms: is a intrinsic apoptotic signaling pathway in response to oxidative stress; part of hydrogen peroxide-mediated programmed cell death
